Organism: Homo sapiens
Source: ChEA3 tissue library, pancreas
Content: genes co-expressed with the factor in samples of this tissue

Co-expressed genes (300):
CCDC125, KYNU, APOL4, CYB5R5, KLRD1, KCNB1, STK33, RP5-1000K24.2, ERVW-1, ALG11, MCF2L2, FGF13, AKR1B15, RP11-124L9.2, TPH2, KIAA2012, AL023806.1, SMAD2, CFAP92, SLC14A2, CHP2, NTRK3, RP11-10O17.1, ACSM2A, GADL1,
PCDHA4, CYB5R4, TTC34, DNM1P51, C4BPB, KLF8, SHC4, SLC2A5, HLA-L, HELB, REXO1L1P, NEGR1, TOGARAM2, CAPS2, KIR3DX1, PATE4, INO80C, CECR7, CLN5, CSPG4P12, ZC3H11D, ZNF519, CFAP69, FTO, RGR,
WTIP, HTRA4, ANKRD20A19P, DNAH11, POU2AF1, ZNF470, AC008072.1, GALR1, SMG1P7, ACOT11, HNRNPA1P54, MGAT4C, OR11A1, RP11-402K9.1, AC008132.13, MTO1, CDH8, OLA1P3, TTC7B, KCNV1, IGFL4, ZNF670-ZNF695, RP11-726G1.1, DNM1P34, ROCK1P1,
TEX9, MYORG, MED9, WDPCP, MTRFR, ZNF200, SLC22A25, GOLGA8R, SLC27A5, ABCA9, ANKLE1, SPATA31E2P, RP11-307A17.2, BX004987.1, CTCFL, RDH16, RP11-169L17.3, ZAN, KLHL33, SUCLG2P4, RP5-1063M23.3, OR7E94P, SLCO1A2, USP17L2, RP11-12A20.6,
AC009299.4, PATE2, PCSK5, CACNB4, LINC02898, SHISA9, LINC00680, ADH4, RILPL2, NOBOX, TBC1D29P, SLC7A15P, C2CD3, PARP15, ACSM5P1, CPN2, B4GALNT2, TPCN2, PPIP5K2, EPS15P1, LILRB5, CT476828.20, LRRTM4, SFTPB, ZNF445,
UTS2B, SLC22A20P, ABCD1P2, RP11-395L14.13, DLGAP2, C12orf60, WDR89, GRIN2B, ZKSCAN3, NPAP1P4, MRPS5, USP17L23, SPATA31E1, KATNAL2, LRTM2, DNAAF4, ZNF788P, DNAJB8, LECT2, PRDM7, CT476828.21, CT476828.5, SPATA31A3, GOSR1, PLA2G2F,
DYNAP, ACBD7, ABCA6, SPATA31B1P, MYO15A, POLR1HASP, GLIPR1L2, TCP10L3, RP11-9J18.1, CASP10, FAM221A, DDHD1, FYB2, RP11-455G16.1, MOXD2P, RP11-74M13.4, LMAN1L, CICP11, RP11-432M8.5, POTEC, USP6, RP11-452D2.2, RP11-104C4.2, HLA-DQA1, FAM90A2P,
KCNE1, CDKL5, PUS7L, CYP4A11, GSTM2, CCDC122, CA5A, C12orf76, DMRTC2, CHAT, SPATA31D5P, NOS2P3, CMSS1, REXO1L6P, ZNF646P1, ASB3, EFCAB12, KIN, KRT71, AZGP1P1, DUX4L26, CKBP1, KLK3, CCDC144NL, USP17L7,
RP11-775L16.1, TOR1AIP2, RP11-822E23.6, ALOX12P2, L2HGDH, C4orf36, FAM169BP, ARL17A, AMDHD1, OTOG, SERPINA13P, FPGT-TNNI3K, PDE12, ANTXRL, RP11-554D14.1, SHANK1, TMC2, CCDC30, CCDC27, SULT1C5P, SLC24A4, SPEF2, GRM6, MTND2P20, RNFT2,
GTF2IP7, ARL10, MS4A4E, COL20A1, FER1L5, FOXD4L5, MYH13, KRT42P, ST8SIA5, SLC22A12, SPATA31A7, CYP2E1, LTO1, GTF2IP13, USP17L15, AQP7, AC105342.1, SYNPO2L, LPO, MYOM3, MTCO1P1, FP325317.1, RP11-114H7.2, SIRPB1, TBC1D3P5,
MUC7, OR9G3P, RPS6KA5, DMRTB1, USP17L9P, TCAF2, DUX4L34, TIGD1, RP11-536C10.21, C1QTNF9, ABCA13, LILRB4, CICP8, RP13-580B18.2, ZNF549, SIGLEC8, RASEF, GOLGA6L22, AGBL1, CYP4F8, SPATA31D2P, HERC2P4, KCNA1, RP11-548K12.5, CRYBB2P1,
C16orf78, SPATA31D4, FKRP, WDR31, ARHGAP28, HTN1, SIGLEC21P, GSTO2, ADAM6, GOLGA2P11, CLEC18A, ATXN3, ZIC4, MYO5BP3, ACE3P, PLCG2, PRB4, PCARE, PLEKHD1, RP11-69H7.2, GOLGA8F, ACSBG1, FAM27E3, MS4A6A, RPL3L

Transcription factor: ZNF562 (zinc finger protein 562)
